Organism: Mus musculus
Source: Alliance of Genome Resources disease annotations
Evidence codes: IEA electronic annotation

Associated genes (2):
- Ccl5 (C-C motif chemokine ligand 5): marker via orthology, IEA based on CCL5 (Hsa)
- Mbl2 (mannose-binding lectin (protein C) 2): marker via orthology, IEA based on MBL2 (Hsa)

Disease: bronchopneumonia
A pneumonia involving inflammation of lungs that begins in the terminal bronchioles, which become clogged with thick mucus that forms consolidated patches in adjacent lobules. It is caused by bacteria and viruses.
Identifier: DOID:12375
Synonyms: Bronchial Pneumonia; Bronchial Pneumonias; Bronchopneumonias; chest infection - bronchopneumonia; lobular pneumonia
Parent terms: is a bronchial disease; is a pneumonia
